GO term: complement activation
Species: Xenopus tropicalis
Database: Gene Ontology annotations
Description: Any process involved in the activation of any of the steps of the complement cascade, which allows for the direct killing of microbes, the disposal of immune complexes, and the regulation of other immune processes; the initial steps of complement activation involve one of three pathways, the classical pathway, the alternative pathway, and the lectin pathway, all of which lead to the terminal complement pathway.
Identifier: GO:0006956
Synonyms: complement cascade; complement response
Parent terms: is a immune effector process; is a activation of immune response; is a humoral immune response
Child terms with annotated genes: complement activation, lectin pathway (29); complement activation, alternative pathway (1); complement activation, classical pathway (2)
Aspect: biological process
Evidence codes: IBA biological aspect of ancestor; IEA electronic annotation

Genes annotated directly (1):
- c2 (complement C2): acts upstream of or within, IEA | involved in, IBA

Genes annotated directly: acts upstream of or within, IEA (8):
masp2 masp1 c1r c3 cfb c8g LOC100497914 c1s

Genes annotated directly: involved in, IBA (7):
- c7 (complement C7)
- c9 (complement C9)
- c6 (complement C6, gene 1)
- c4a (complement C4A (Rodgers blood group))
- c6.2 (complement C6, gene 2)
- c8a (complement C8 alpha chain)
- c8b (complement C8 beta chain)

Further genes annotated to more specific terms (31):
fcn1 fcn2 fcn2l fcn3.2 LOC100124781 LOC100135349 LOC100485312 LOC100485381 LOC100485478 LOC100493748 LOC100495637 LOC100496379 LOC100496532 LOC100497570 LOC100497727 LOC101731636 LOC101733070 LOC101733339 LOC101733516 LOC105947509 LOC108647843 LOC116406427 LOC116406488 LOC116406577 LOC116411489
LOC448367 LOC594984 MGC107780 MGC107908 MGC108470 XB5734592
